Organism: Homo sapiens
Source: Alliance of Genome Resources disease annotations
Evidence codes: IAGP association of genotype and phenotype

Associated genes (1):
- GNAL (G protein subunit alpha L): implicated, IAGP

Disease: dystonia 25
A multifocal dystonia that is characterized by cervical, laryngeal and hand-forearm dystonia, and has material basis in autosomal dominant inheritance of heterozygous mutation in the GNAL gene on chromosome 18p11.
Identifier: DOID:0090055
Synonyms: DYT25
Parent terms: is a autosomal dominant disease; is a multifocal dystonia
